# regulation of synaptic vesicle cycle

Organism: Gallus gallus
Source: Gene Ontology annotations
Aspect: biological process
Evidence codes: IBA biological aspect of ancestor; IEA electronic annotation

Any process that modulates the frequency, rate or extent of the synaptic vesicle cycle.

Genes annotated directly (1):
- DNAJC5 (DnaJ heat shock protein family (Hsp40) member C5): involved in, IBA; IEA

Genes annotated directly: involved in, IEA (6):
- ARHGDIA (Rho GDP dissociation inhibitor alpha)
- BSN (bassoon presynaptic cytomatrix protein)
- C9orf72 (C9orf72-SMCR8 complex subunit homolog)
- PLD1 (phospholipase D1)
- PPP3R1 (protein phosphatase 3 regulatory subunit B, alpha)
- PSEN1 (presenilin 1)

Identifier: GO:0098693
Parent terms: is a regulation of vesicle-mediated transport
Regulates: regulates synaptic vesicle cycle
